protein-cysteine S-stearoyltransferase activity
Macaca mulatta, Gene Ontology annotations

Catalysis of the transfer of a stearoyl (systematic name, octadecanoyl) group to a sulfur atom on the cysteine of a protein molecule, in the reaction: octadecanoyl-CoA + L-cysteinyl-[protein] = CoA + S-octadecanoyl-L-cysteinyl-[protein].

Identifier: GO:0140439
Parent terms: is a protein-cysteine S-acyltransferase activity
Aspect: molecular function
Evidence codes: IEA electronic annotation

Genes annotated directly (2):
- ZDHHC2 (zinc finger DHHC-type palmitoyltransferase 2): enables, IEA
- ZDHHC6 (zinc finger DHHC-type palmitoyltransferase 6): enables, IEA
